ZNF815P
Homo sapiens, miEAA, NPInter mature

microRNAs (3):
hsa-miR-218-1-3p, hsa-miR-3167, hsa-miR-876-5p
